Therapeutic Target Database, clinical trial target

Drugs by highest clinical status
Phase 3: Eraxis/Vfend (inhibitor)
Terminated: Cilofungin (inhibitor)
Investigative: L-692289 (inhibitor); Pyridobenzimidazole (inhibitor); ACULEACIN A (inhibitor)

Function: Alternate catalytic subunit of the 1,3-beta-glucan synthase (GS). Synthesizes 1,3-beta-glucan, a major structural component of the yeast cell wall. Involved in cell wall synthesis, maintenance and cell wall remodeling.
EC number: EC 2.4.1.34
Class: Hexosyltransferase
Synonyms: UDP-glucose-1,3-beta-D-glucan glucosyltransferase; Papulacandin B sensitivity protein 1 of Saccharomyces cerevisiae; Glucan synthase; FKS1 protein of Saccharomyces cerevisiae; FKS1; CWN53 protein of Saccharomyces cerevisiae; CND1 protein of Saccharomyces cerevisiae; Beta-1,3-glucan synthetase; Beta-1,3-glucan synthase; 1,3-beta-D-glucan-UDP glucosyltransferase of Saccharomyces cerevisiae; (1,3)-beta-D-glucan synthase
Gene: Fung FKS1
Target: Fungal Papulacandin B resistance protein 1 (Fung FKS1)
